# fibrinogen complex

Organism: Danio rerio
Source: Gene Ontology annotations
Aspect: cellular component
Evidence codes: IBA biological aspect of ancestor; IEA electronic annotation

A highly soluble, elongated protein complex found in blood plasma and involved in clot formation. It is converted into fibrin monomer by the action of thrombin. In the mouse, fibrinogen is a hexamer, 46 nm long and 9 nm maximal diameter, containing two sets of nonidentical chains (alpha, beta, and gamma) linked together by disulfide bonds.

Genes annotated directly (1):
- fga (fibrinogen alpha chain): part of, IEA; IBA

Identifier: GO:0005577
Synonyms: fibrinogen
Parent terms: is a extracellular protein-containing complex
